Epithelial cells, Lacrimal gland
Mus musculus, singleCellBase

Papers: Defining epithelial cell dynamics and lineage relationships in the developing lacrimal gland
Tissue: Lacrimal gland

Markers, PMID 28576768 (4):
Cdh1, Epcam, Krt18, Krt8

Markers, PMID 28576768 (2):
Epcam, Krt8
